Organism: Mus musculus
Source: miEAA, NPInter mature

microRNAs (1):
mmu-miR-6240

microRNA set: C430002N11Rik
